Organism: Nakaseomyces glabratus CBS 138
Source: Gene Ontology annotations
Aspect: biological process
Evidence codes: IMP mutant phenotype

Genes annotated directly (1):
- CNH1: acts upstream of or within, IMP PMID:20942808

Further genes annotated to more specific terms (2):
CAGL0L07810g, TRK1

GO term: potassium ion homeostasis
Any process involved in the maintenance of an internal steady state of potassium ions within an organism or cell.
Identifier: GO:0055075
Parent terms: is a monoatomic cation homeostasis; is a inorganic ion homeostasis
Child terms with annotated genes: intracellular potassium ion homeostasis (3)
